Organism: Homo sapiens
Source: DisGeNET, all sources
Class: Finding

Score 0.1 to 0.3 (32):
- ACTG2 (actin gamma 2, smooth muscle)
- ATP7A (ATPase copper transporting alpha)
- BRAF (B-Raf proto-oncogene, serine/threonine kinase)
- CHRNG (cholinergic receptor nicotinic gamma subunit)
- COL1A1 (collagen type I alpha 1 chain)
- COL3A1 (collagen type III alpha 1 chain)
- COL5A1 (collagen type V alpha 1 chain)
- COL5A2 (collagen type V alpha 2 chain)
- FBN1 (fibrillin 1)
- GPC4 (glypican 4)
- FLNB (filamin B)
- GPC3 (glypican 3)
- KRAS (KRas proto-oncogene, GTPase)
- MYH3 (myosin heavy chain 3)
- NRAS (NRAS proto-oncogene, GTPase)
- PTPN11 (protein tyrosine phosphatase non-receptor type 11)
- RAF1 (Raf-1 proto-oncogene, serine/threonine kinase)
- RASA2 (RAS p21 protein activator 2)
- RIT1 (Ras like without CAAX 1)
- RMRP (RNA component of mitochondrial RNA processing endoribonuclease)
- RRAS (RAS related)
- SKI (SKI proto-oncogene)
- SOS1 (SOS Ras/Rac guanine nucleotide exchange factor 1)
- SOS2 (SOS Ras/Rho guanine nucleotide exchange factor 2)
- LZTR1 (leucine zipper like post translational regulator 1)
- CD96 (CD96 molecule)
- MRAS (muscle RAS oncogene homolog)
- KAT6B (lysine acetyltransferase 6B)
- MCOLN1 (mucolipin TRP cation channel 1)
- XYLT1 (xylosyltransferase 1)
- CANT1 (calcium activated nucleotidase 1)
- A2ML1 (alpha-2-macroglobulin like 1)

Disease: Aplasia/Hypoplasia of the abdominal wall musculature
UMLS: C4023909
